Organism: Homo sapiens
Source: DisGeNET, all sources
Class: Disease or Syndrome

Score 0.3 or more (2):
- VPS13A (vacuolar protein sorting 13 homolog A)
- XK (X-linked Kx blood group antigen, Kell and VPS13A binding protein)

Score below 0.1, mostly text-mined (27):
JPH3, PANK2, ORAI1, ACTB, STIM1, CACNA1A, CRP, ELK3, EPHB1, ESR1, GCH1, KCNA1, KCNA5, KCNA6, ATXN3, PIK3CA, PIK3CB, PIK3CD, PIK3CG, ATXN7, SELP, SLC6A2, TAC1, TBP, VAMP8,
ERAL1, TRAP

Disease: Chorea Acanthocytosis Syndrome
UMLS: C0393576
